# zygotic specification of dorsal/ventral axis

Organism: Gallus gallus
Source: Gene Ontology annotations
Aspect: biological process
Evidence codes: IEA electronic annotation

The specification of the dorsal/ventral axis of the embryo, through the products of genes expressed in the zygote.

Genes annotated directly (1):
- SMAD6 (SMAD family member 6): involved in, IEA

Identifier: GO:0007352
Parent terms: is a embryonic axis specification; is a dorsal/ventral axis specification
